Compound: Saframycin A
Species: Homo sapiens
Database: DSigDB
Evidence: Therapeutic Target Database

Inhibitor (4):
PDE4A, PDE4D, PDE4B, PDE4C

Drug s (4):
PDE4A PDE4B PDE4C PDE4D
